PMC7616986-EMS181817-supplement-Supplemenatry_tables.pdf-50-AHDC1_AHDC1
Homo sapiens, Harmonizome dataset Rummagene Transcription Factor Associations 2026

Study: PMC7616986
Set type: transcription factor
Association: gene-transcription factor associations from automated text-mining of biomedical literature
Measurement: association by text-mining

Genes (30):
BAMBI, BTBD6, CLDN9, EFNA1, GNA15, GNE, LEPROT, MAST2, MGAT4B, MSX2, MTHFR, MTM1, MX1, NWD2, PPFIA1, RAB11FIP1, RAB9A, RAET1G, RBM47, SH3BGRL2, SLC22A3, SMCHD1, STX12, TOM1, TPBG,
TPMT, UBXN6, VWA1, WWP1, ZNF217
